Variola virus: curated Gene Ontology annotations
Source: UniProt-GOA
Evidence codes: ISS sequence or structural similarity

extracellular region (cellular component, GO:0005576)
- OPG002 (Cytokine response-modifying protein B): located in, ISS
- OPG019 (Pro-variola growth factor): located in, ISS
- OPG038 (Early protein OPG038): located in, ISS
- OPG204 (Soluble interferon alpha/beta receptor OPG204): located in, ISS

host cell cytoplasm (cellular component, GO:0030430)
- OPG117 (Uncoating factor OPG117): located in, ISS
- OPG068 (Protein OPG068): located in, ISS
- OPG079 (Protein OPG079): located in, ISS
- OPG137 (Protein OPG137): located in, ISS
- OPG199 (Serine proteinase inhibitor 2): located in, ISS
- OPG096 (Protein OPG096): located in, ISS
- OPG070 (Protein OPG070): located in, ISS
- OPG132 (Virion morphogenesis protein OPG132): located in, ISS
- OPG067 (Protein OPG067): located in, ISS
- OPG091 (Protein OPG091): located in, ISS
- OPG088 (Glutaredoxin-2): located in, ISS
- OPG097 (Protein OPG097): located in, ISS
- OPG072 (Probable FAD-linked sulfhydryl oxidase OPG072): located in, ISS
- OPG208 (Serine proteinase inhibitor 1): located in, ISS
- OPG142 (Core protein OPG142): located in, ISS
- OPG045 (Apoptosis regulator OPG045): located in, ISS
- OPG098 (Core protein VP8): located in, ISS
- OPG175 (Cu-Zn superoxide dismutase-like protein OPG175): located in, ISS
- OPG180 (DNA ligase): located in, ISS

host cell endoplasmic reticulum (cellular component, GO:0044165)
- OPG038: located in, ISS

host cell endoplasmic reticulum membrane (cellular component, GO:0044167)
- OPG096: located in, ISS
- OPG070: located in, ISS

host cell endoplasmic reticulum-Golgi intermediate compartment membrane (cellular component, GO:0044173)
- OPG130 (39kDa core protein OPG130): located in, ISS

host cell membrane (cellular component, GO:0033644)
- OPG161 (Protein OPG161): located in, ISS
- OPG019: located in, ISS
- OPG166 (Protein OPG166): located in, ISS
- OPG172 (Protein A43): located in, ISS

host cell mitochondrial outer membrane (cellular component, GO:0044193)
- OPG045: located in, ISS

host cell nucleus (cellular component, GO:0042025)
- OPG036 (Protein OPG036): located in, ISS
- OPG067: located in, ISS

host cell surface (cellular component, GO:0044228)
- OPG172: located in, ISS

virion membrane (cellular component, GO:0055036)
- OPG096: located in, ISS
- OPG147 (Virion membrane protein OPG147): located in, ISS
- OPG161: located in, ISS
- OPG140 (Virion membrane protein OPG140): located in, ISS
- OPG099 (Entry-fusion complex protein OPG094): located in, ISS
- OPG094 (Entry-fusion complex protein OPG094): located in, ISS
- OPG105 (Cell surface-binding protein OPG105): located in, ISS
- OPG086 (Entry-fusion complex protein OPG086): located in, ISS
- OPG081 (Protein OPG081): located in, ISS
- OPG078 (Protein OPG078): located in, ISS
- OPG072: located in, ISS
- OPG155 (Envelope protein OPG155): located in, ISS
- OPG144 (Virion membrane protein OPG144 precursor): located in, ISS
- OPG139 (Virion membrane protein OPG139): located in, ISS
- OPG053 (EFC-associated protein OPG053): located in, ISS

5'-3' RNA polymerase activity (molecular function, GO:0034062)
- OPG105: enables, ISS
- OPG119 (DNA-directed RNA polymerase 18 kDa subunit): enables, ISS
- OPG151 (DNA-directed RNA polymerase 133 kDa polypeptide): enables, ISS

ATP hydrolysis activity (molecular function, GO:0016887)
- OPG084 (RNA helicase NPH-II): enables, ISS

DNA polymerase activity (molecular function, GO:0034061)
- OPG071 (DNA polymerase): enables, ISS

dTMP kinase activity (molecular function, GO:0004798)
- OPG178 (Thymidylate kinase): enables, ISS

dUTP diphosphatase activity (molecular function, GO:0004170)
- OPG046 (Deoxyuridine 5'-triphosphate nucleotidohydrolase): enables, ISS

mRNA 5'-triphosphate monophosphatase activity (molecular function, GO:0140818)
- D1R (mRNA-capping enzyme catalytic subunit): enables, ISS

poly(A) RNA polymerase activity (molecular function, GO:1990817)
- OPG063 (Poly(A) polymerase catalytic subunit): enables, ISS

ribonucleoside triphosphate phosphatase activity (molecular function, GO:0017111)
- OPG123 (Nucleoside triphosphatase I): enables, ISS

ribonucleoside-diphosphate reductase activity, thioredoxin disulfide as acceptor (molecular function, GO:0004748)
- OPG080 (Ribonucleoside-diphosphate reductase large subunit): enables, ISS

thiol oxidase activity (molecular function, GO:0016972)
- OPG072: enables, ISS

thymidine kinase activity (molecular function, GO:0004797)
- OPG101 (Thymidine kinase): enables, ISS

uracil DNA N-glycosylase activity (molecular function, GO:0004844)
- OPG116 (Uracil-DNA glycosylase): enables, ISS
